Dermatologic disorders
Homo sapiens, Enrichr library DisGeNET

Set type: genes associated with a disease
Resource: https://www.disgenet.org

Genes (405):
MTHFR, HSD11B1, RAC1, GTF2H4, LAMA3, IGFL1, SERPINF1, KCTD1, MINPP1, WDR73, IL36RN, TENM1, HSPA1B, AIMP2, ATP2A1, TRBV16, MAPK14, ITGB2, MYH3, NDUFB8, SAGE1, IL2, IL1B, KIR3DL1, INPP5A,
HOPX, ZFAND6, AHR, IL7, AGER, SPTLC1, NME1, IL32, GLMN, PPARG, BLVRA, GALNTL5, GSTM1, CDKN2A, TGM1, ACVRL1, ATXN7, S100A8, SOX18, PLCD1, TGM5, HSPA4, CXCL12, MALT1, PPARA,
ZAP70, MIR155, CYP2S1, PTTG1, MMP1, IL19, CD44, JAK2, CD86, FLG, FOSB, ATIC, FGFR2, CAMK4, KLKB1, IGFLR1, BRAT1, S100A7A, LAIR2, SRF, TRAPPC10, EXOSC10, SFPQ, HLA-B, NLRP3,
PTGS2, GJB3, CCL27, FKBP1A, CD1D, XPA, STAT6, LOX, SAMD9, CARD18, MMP21, SLC27A4, PLAAT4, KCNJ2, IL20, CPN1, ID2, PI3, PHKG1P2, COL7A1, DSC2, UROD, GTF2H3, APBA2, EGFR,
POLDIP2, USB1, CCL28, CCL18, IL22, MCAM, NR0B2, CALML5, REL, ECM1, CTSC, IFNG, VDR, RIGI, EPHA4, CD40LG, KRT17, TSHR, ALOX12, AREG, GEM, MS4A1, COL17A1, GTF2H1, PIK3CD,
LMNA, LAIR1, IL31, CHRM3, CCL19, VIP, KRT14, GATA3, PLG, CRK, VN1R31P, IER3, KRT10, SLC19A2, GFAP, ZNF331, SULT2A1, KRT6A, GJA1, SPINK5, DSP, AAGAB, DHCR24, PIK3CA, TINCR,
FOS, POMP, PLEC, JUND, IL17B, ITGB4, UVRAG, GOLGA6L7, IFNA2, N4BP2L2, IL4, GNAS, PSS, PIAS1, SASH1, TRPV6, SDC4, RORA, ERCC2, DCD, TRIM21, TNF, NOTCH3, PTPN6, FGFR3,
TNFRSF17, IL23A, PFKFB3, CD40, SOX9, GOLGA4, RNF19A, HMOX1, KL, FERMT1, NFE2L2, TGFB1, TRB, PDZK1IP1, FGF23, NLRP1, MIR150, MIR205, ADAR, CCL4, TNFAIP6, FASLG, FLT3, LAMC2, RNASE7,
TRGV3, SKIL, CXCR3, HLA-DRB1, ACKR1, DSG3, IL1RN, TRBC1, EMCN, CALR, OR5J2, SCD, ATP2A2, AHSA1, TNC, RPE65, DES, CST6, TRPV3, ADAMTS13, CDSN, ZHX2, CXCL1, CXCL8, SELP,
RGS1, RUFY3, JUNB, GJB4, OXT, SDF4, LEMD3, FYN, FGF7, MIF, COL11A2, NME1-NME2, SOCS1, KRT20, ERCC3, BCL2, CCRL2, KRT5, HLA-C, CXCL3, TP63, FH, DHX16, SERPINA1, CCL20,
SOD3, KRT9, WAS, TUBB, VEGFA, CXCL2, GADD45B, RIMS2, H19, IL24, PCLAF, TOX, AP1S3, HRH4, NANS, S100A7, ABCG2, CCR10, CD28, TNFSF8, NR4A2, KLK6, CD83, LCN2, KRIT1,
MAPK1, IL1A, IL17D, CXCL10, TGFB2, ZNF267, JUN, TGM3, GABPA, SUCLG1, MC1R, SPRR3, SSB, MMP12, TRBV20OR9-2, FOXP3, KLK7, GTF2H2, GRAP2, RET, NME2, CASP8, CCHCR1, DST, MIR203A,
TAF1D, SPRR1B, RIEG2, NR1I2, ABCA12, RFX3, F2RL1, NOD2, KMT2A, ABCC6, SMO, TNFRSF8, PTEN, USO1, PELI1, CCL3L3, EIF2AK1, ATP2C1, GSTO1, GTF2H5, TNIK, POF1B, MMP26, SGCZ, VCAM1,
PIK3CB, PRSS8, MCM5, ALOX12B, GJB6, KRT76, SMPD1, TLR2, FKBP10, UBE2E1, LAMB3, IL13, ITGA3, ZNF592, ADCY10, GJA8, CHI3L1, DSC3, TAT, STS, ZNF658, GLI1, PSORS4, PIK3CG, ALK,
ZMPSTE24, CFAP53, NF2, CCL17, PTX3, USP13, IVL, MSMO1, AQP3, LORICRIN, LTBR, IL17A, HLA-G, IL1R1, IL6, BRAF, CXCL11, BCL9L, OGG1, DMKN, NFKB1, DEFB4A, DSG1, GRN, IRF2,
SLC29A3, PPARD, SSBP1, MIR711, LIMK1, TP53, PDE4B, CAMP, MMP9, GJB2, CKAP4, SOD2, SLURP1, ID4, RARB, BCO1, RAF1, ELN, TRA2A, HYAL1, IL10, SHOC2, IL18, DDX46, HSP90AA1,
IL33, AKAP9, SRP68, DCPS, MOK
